Bovine respiratory syncytial virus strain wbh: curated Gene Ontology annotations
Source: UniProt-GOA
Evidence codes: ISS sequence or structural similarity

extracellular region (cellular component, GO:0005576)
- G (Major surface glycoprotein G): located in, ISS

host cell plasma membrane (cellular component, GO:0020002)
- G: located in, ISS

virion membrane (cellular component, GO:0055036)
- G: located in, ISS
